# ganglioside catabolic process (GO:0006689)

Organism: Homo sapiens
Source: miEAA, GO Annotations indirect mature

microRNAs (113):
hsa-let-7a-5p hsa-miR-1224-3p hsa-miR-1229-3p hsa-miR-124-3p hsa-miR-1245b-5p hsa-miR-125b-5p hsa-miR-1273h-5p hsa-miR-1277-5p hsa-miR-129-5p hsa-miR-1294 hsa-miR-1295b-3p hsa-miR-1303 hsa-miR-1306-5p hsa-miR-1343-5p hsa-miR-149-3p hsa-miR-155-5p hsa-miR-1825 hsa-miR-1908-5p hsa-miR-199a-5p hsa-miR-199b-5p hsa-miR-205-5p hsa-miR-20b-3p hsa-miR-2114-5p hsa-miR-24-3p hsa-miR-25-3p
hsa-miR-25-5p hsa-miR-26b-5p hsa-miR-2861 hsa-miR-30b-3p hsa-miR-30c-1-3p hsa-miR-30c-2-3p hsa-miR-3122 hsa-miR-3142 hsa-miR-3150a-3p hsa-miR-3175 hsa-miR-3190-5p hsa-miR-32-5p hsa-miR-33a-5p hsa-miR-33b-5p hsa-miR-3606-5p hsa-miR-363-3p hsa-miR-367-3p hsa-miR-3680-3p hsa-miR-3689a-3p hsa-miR-3689b-3p hsa-miR-3689c hsa-miR-377-5p hsa-miR-3913-5p hsa-miR-3925-3p hsa-miR-3926
hsa-miR-4284 hsa-miR-4433a-3p hsa-miR-450a-1-3p hsa-miR-450b-5p hsa-miR-455-3p hsa-miR-4635 hsa-miR-4667-5p hsa-miR-4683 hsa-miR-4695-5p hsa-miR-4700-5p hsa-miR-4719 hsa-miR-4728-5p hsa-miR-4731-3p hsa-miR-4746-3p hsa-miR-4767 hsa-miR-4768-3p hsa-miR-4801 hsa-miR-483-3p hsa-miR-500a-3p hsa-miR-507 hsa-miR-508-5p hsa-miR-5186 hsa-miR-548s hsa-miR-557 hsa-miR-5588-3p
hsa-miR-5690 hsa-miR-578 hsa-miR-580-5p hsa-miR-6086 hsa-miR-6134 hsa-miR-615-3p hsa-miR-6499-3p hsa-miR-6512-3p hsa-miR-6513-5p hsa-miR-6516-5p hsa-miR-658 hsa-miR-663a hsa-miR-665 hsa-miR-6720-3p hsa-miR-6720-5p hsa-miR-6763-5p hsa-miR-6771-3p hsa-miR-6779-5p hsa-miR-6780a-5p hsa-miR-6785-5p hsa-miR-6787-5p hsa-miR-6788-5p hsa-miR-6799-5p hsa-miR-6825-5p hsa-miR-6830-5p
hsa-miR-6840-3p hsa-miR-6849-3p hsa-miR-6883-5p hsa-miR-6888-5p hsa-miR-7106-5p hsa-miR-766-3p hsa-miR-7854-3p hsa-miR-8089 hsa-miR-887-5p hsa-miR-889-3p hsa-miR-92a-3p hsa-miR-92b-3p hsa-miR-939-5p
